Relations of Homo sapiens GZMK in MSigDB transcription factor motif sets, through Pathway Commons

GZMK has its expression controlled by IRF8; STAT6.